Gene set: calcifying
Species: Homo sapiens
Database: Harmonizome dataset GeneRIF Biological Term Annotations
Set type: biological term
Association: gene-biological term associations from literature-supported statements describing functions of genes
Measurement: association by literature curation

Genes (17):
- AKT1 (AKT serine/threonine kinase 1)
- AMBN (ameloblastin)
- COL1A1 (collagen type I alpha 1 chain)
- COL1A2 (collagen type I alpha 2 chain)
- HIVEP3 (HIVEP zinc finger 3)
- ITLN1 (intelectin 1)
- MMP9 (matrix metallopeptidase 9)
- NFKB1 (nuclear factor kappa B subunit 1)
- NOTCH1 (notch receptor 1)
- ODAM (odontogenic, ameloblast associated)
- PNLIPRP2 (pancreatic lipase related protein 2 (gene/pseudogene))
- PTCH1 (patched 1)
- S100A8 (S100 calcium binding protein A8)
- S100A9 (S100 calcium binding protein A9)
- SPP1 (secreted phosphoprotein 1)
- TGM2 (transglutaminase 2)
- TP53 (tumor protein p53)
